Phenotype: abnormal cochlear hair cell stereociliary bundle morphology
Species: Mus musculus
Database: Mouse Genome Informatics, Mammalian Phenotype annotations of single-gene genotypes
Description: any structural anomaly or disruption of the typical pattern of arrangement of mechanosensitive hair bundles which are composed of thick long microvilli (stereocilia) and are located at the apical end of cochlear inner and outer hair cells
Identifier: MP:0004521
Synonyms: abnormal cochlear hair bundles; abnormal cochlear hair cell stereocilia; abnormal cochlear hair cell stereociliary bundles
Parent terms: is a abnormal cochlear hair cell morphology
Child terms with annotated genes: abnormal orientation of cochlear hair cell stereociliary bundles (36); decreased cochlear hair cell stereocilia number (28); short cochlear hair cell stereocilia (17); thin cochlear hair cell stereocilia (5); absent cochlear hair cell stereocilia (2); abnormal outer hair cell stereociliary bundle morphology (69); abnormal inner hair cell stereociliary bundle morphology (46); abnormal cochlear hair cell inter-stereocilial links morphology (9)

Genes whose perturbation gives this phenotype (33):
- Actg1 (actin, gamma, cytoplasmic 1): Actg1<tm1Erv>/Actg1<tm1.1Erv> PMID:20976199
- Adgrv1 (adhesion G protein-coupled receptor V1): Adgrv1<tm1Pwh>/Adgrv1<tm1Pwh> PMID:16775142; Adgrv1<tm1Msat>/Adgrv1<tm1Msat> PMID:17567809
- Atp2b2 (ATPase, Ca++ transporting, plasma membrane 2): Atp2b2<dfw-i5>/Atp2b2<dfw-i5> PMID:23792079; Atp2b2<dfw-i5>/Atp2b2<+> PMID:23792079
- Cc2d2a (coiled-coil and C2 domain containing 2A): Cc2d2a<tm1Asw>/Cc2d2a<tm1Asw> PMID:24947469
- Cdc14a (CDC14 cell division cycle 14A): Cdc14a<em1Jgao>/Cdc14a<em1Jgao> PMID:32679235
- Cdh23 (cadherin related 23 (otocadherin)): Cdh23<12J>/Cdh23<12J> PMID:22326520
- Clic5 (chloride intracellular channel 5): Clic5<nmf318>/Clic5<nmf318>; Clic5<jbg>/Clic5<jbg> PMID:17021174
- Clrn1 (clarin 1): Clrn1<tm1.1Kuna>/Clrn1<tm1.1Kuna> PMID:22787034; Clrn1<tm2.1Kuna>/Clrn1<tm2.1Kuna> PMID:22787034; Clrn1<tm1.2Ugpa>/Clrn1<tm1.2Ugpa> PMID:29985171
- Elmod1 (ELMO/CED-12 domain containing 1): Elmod1<rda-2J>/Elmod1<rda-2J> PMID:22558334
- Elmod3 (ELMO/CED-12 domain containing 3): Elmod3<em1Jili>/Elmod3<em1Jili> PMID:31628468
- Eps8l2 (EPS8-like 2): Eps8l2<tm1Wma>/Eps8l2<tm1Wma> PMID:23918390
- Espn (espin): Espn<je>/Espn<je> PMID:1636414; Espn<je>/Espn<+> PMID:1636414
- Fscn2 (fascin actin-bundling protein 2): Fscn2<em1Fhan>/Fscn2<em1Fhan> PMID:30082328
- Gpsm2 (G-protein signalling modulator 2 (AGS3-like, C. elegans)): Gpsm2<tm1a(EUCOMM)Wtsi>/Gpsm2<tm1a(EUCOMM)Wtsi> PMID:24135232
- Grxcr1 (glutaredoxin, cysteine rich 1): Grxcr1<pi-tde>/Grxcr1<pi-tde> PMID:12405956
- Grxcr2 (glutaredoxin, cysteine rich 2): Grxcr2<tm1.1Dck>/Grxcr2<tm1.1Dck> PMID:30157177
- Igf1r (insulin-like growth factor I receptor): Igf1r<tm2.1Arge>/Igf1r<tm2.1Arge> PMID:22159122
- Insc (INSC spindle orientation adaptor protein): Insc<tm1.2Cayo>/Insc<tm1.2Cayo> PMID:24135232
- Mir96 (microRNA 96): Mir96<Dmdo>/Mir96<Dmdo> PMID:19363478; Mir96<Dmdo>/Mir96<+> PMID:19363478
- Myo6 (myosin VI): Myo6<Mhdatlc>/Myo6<+> PMID:10900098; Myo6<twt>/Myo6<twt> PMID:17329413; Myo6<rsv>/Myo6<rsv> PMID:20224170; 3 more
- Myo7a (myosin VIIA): Myo7a<816SB>/Myo7a<816SB> PMID:9435277; Myo7a<polka>/Myo7a<polka> PMID:20016096; Myo7a<4626SB>/Myo7a<4626SB> PMID:18160714; 2 more
- Otof (otoferlin): Otof<pga>/Otof<pga> PMID:17329413
- Pax8 (paired box 8): Pax8<tm1Pgr>/Pax8<tm1Pgr> PMID:14981357
- Pcdh15 (protocadherin 15): Pcdh15<av-5J>/Pcdh15<av-5J> PMID:16799054; Pcdh15<av-J>/Pcdh15<av-J> PMID:11124469; Pcdh15<av-2J>/Pcdh15<av-2J> PMID:11124469; 2 more
- Prickle1 (prickle planar cell polarity protein 1): Prickle1<tm1.2Asw>/Prickle1<tm1.2Asw> PMID:25190059
- Ptprq (protein tyrosine phosphatase receptor type Q): Ptprq<tm1Bow>/Ptprq<tm1Bow> PMID:14534255; Ptprq<tm2Bow>/Ptprq<tm2Bow> PMID:14534255
- Rdx (radixin): Rdx<tm1Sts>/Rdx<tm1Sts> PMID:15314067
- Ripor2 (RHO family interacting cell polarization regulator 2): Ripor2<tm1(KOMP)Vlcg>/Ripor2<tm1(KOMP)Vlcg> PMID:27269051
- Slc26a4 (solute carrier family 26, member 4): Slc26a4<loop>/Slc26a4<loop> PMID:24760582; Slc26a4<em1Jgao>/Slc26a4<em1Jgao> PMID:31155292
- Smpx (small muscle protein, X-linked): Smpx<em1Jgao>/Y PMID:34722533; Smpx<em2Jgao>/Y PMID:34722533; Smpx<em1Jgao>/Smpx<em1Jgao> PMID:34722533; 1 more
- Tecta (tectorin alpha): Tecta<tm3.1Gpr>/Tecta<+> PMID:24363064; Tecta<tm4.1Gpr>/Tecta<+> PMID:24363064; Tecta<tm5.1Gpr>/Tecta<+> PMID:24363064
- Ush1c (USH1 protein network component harmonin): Ush1c<tm1.1Mull>/Ush1c<tm1.1Mull> PMID:19447093
- Whrn (whirlin): Whrn<wi>/Whrn<wi> PMID:12124769

Further genes annotated to more specific terms (59):
m12Anu, Actb, Wfs1, Baiap2l2, Cobl, Fgfr1, Pou1f1, Strc, Mkks, Lhfpl5, Cldn9, Atp8b1, Ush1g, Bbs1, Klhl18, Dchs1, Synj2, Kcne1, Vangl1, Tomt, Tmc1, Atoh1, Pou4f3, Ildr1, Osbpl2,
Jag2, Dvl3, Tprn, Cacna1d, Vangl2, Mif, Cib2, Tshr, Cldn14, Triobp, Ptk7, Celsr1, rda, Eps8, Bbs4, Pls1, Tmprss3, Lrp6, Slc7a14, Pdzd7, Gfi1, Mks1, Nr2f1, Fat4, Casp3,
Myo15a, Eya1, Espnl, Rest, Sec24b, Hr, Scrib, Usp53, Msrb3
